# NCIH2023

Organism: Homo sapiens
Source: Harmonizome dataset DepMap CRISPR Gene Dependency
Set type: cell line
Association: gene-cell line associations by sensitivity of cell line to gene knockdown
Measurement: relative cell proliferation

Lung Adenocarcinoma cell line (Cancer Dependency Map)

Genes (97):
AACS DEFB134 FAM86B2 BLK FAM167A MSRA SMARCA2 PPP1R3B GATA4 XKR6 PFKFB3 PEX26 DEFB136 HSD17B4 VAC14 PPIP5K2 PRSS55 DNAJC15 PEX5 FIG4 HSPA4 SLC35A3 FOXA2 PEX16 ACOX1
RBM27 TAPT1 PEX3 PEX12 KLF10 NFE2L2 ZNF705B HTRA2 NR4A1 PEX6 PEX14 ABRAXAS2 PEX2 PEX13 MFHAS1 MTCH2 ZBTB7B KRT14 CRTAC1 SLC35G5 ZBTB43 BAMBI PEX10 FABP1 HNF1B
TAL2 NEIL2 SLC33A1 PSD4 PEX1 TRMT9B UPK3A CCND3 SLC29A4 CCDC25 DHRS7B BZW2 C15orf62 ATP13A3 DDC ZNF281 CDK13 PEX19 SCP2 SLAMF8 PMVK CIMAP1C MIB1 TOMM70 GLMN
SFR1 TVP23A MTX2 AGO3 PUM1 FZD5 BRCC3 GTF3C6 TRMT6 TIMM8A MCM8 SH2D7 CBX1 ZNF777 PRR12 ZNF292 FKBP1A CLN6 FBXL5 PRAMEF11 UXS1 HECW2

Link: https://depmap.org/portal/cell_line/ACH-000781
